# carnosine biosynthesis

Organism: Homo sapiens
Source: Biocyc, Enrichment Map gene sets

Genes (1):
- CARNS1 (carnosine synthase 1)

Identifier: PWY66-420
